Organism: Mus musculus
Source: Alliance of Genome Resources curated wild-type expression (part 2 of 3)
Aspect: anatomical structure

Genes expressed here, continued:
- Foxo1 (forkhead box O1): (TS26, RNA in situ) PMID:16326148
- Frat2: (TS22, RNA in situ) PMID:14681479; (TS23, RNA in situ) PMID:21267068
- Ftcd: (TS22, RNA in situ) PMID:14681479
- Fth1: (TS22, RNA in situ) PMID:14681479
- Fubp3: (TS22, RNA in situ) PMID:14681479
- Fuca1: (TS22, RNA in situ) PMID:14681479
- Fuca2: (TS22, RNA in situ) PMID:14681479
- Fyn: (TS22, RNA in situ) PMID:14681479
- Fzd1: (TS22, RNA in situ) PMID:14681479; (TS23, RNA in situ) PMID:21267068
- Fzd10: (TS22, RNA in situ) PMID:14681479; (TS23, RNA in situ) PMID:21267068
- Fzd2: (TS23, RNA in situ) PMID:21267068; (TS22, RNA in situ) PMID:17953485; 1 more
- Fzd3: (TS22, RNA in situ) PMID:14681479; (TS25, RNA in situ) PMID:16487141; 1 more
- Fzd6: (TS22, RNA in situ) PMID:14681479; (TS23, RNA in situ) PMID:21267068
- Fzd7: (TS23, RNA in situ) PMID:21267068; (TS22, RNA in situ) PMID:14681479
- Fzd9: (TS23, RNA in situ) PMID:21267068
- G3bp1: (TS22, RNA in situ) PMID:14681479
- Gaa: (TS22, RNA in situ) PMID:14681479; (TS28, RNA in situ) PMID:10233847
- Gabpa: (TS22, RNA in situ) PMID:14681479
- Gabrb1: (TS22, RNA in situ) PMID:17953485; (TS22, RNA in situ) PMID:14681479
- Gabrb2 (gamma-aminobutyric acid type A receptor subunit beta 2): (TS22, RNA in situ) PMID:14681479; (TS22, RNA in situ) PMID:17953485
- Gad1 (glutamate decarboxylase 1): (TS22, RNA in situ) PMID:14681479
- Gad2: (TS22, RNA in situ) PMID:17953485; (TS22, RNA in situ) PMID:14681479
- Gadd45g: (TS22, RNA in situ) PMID:14681479
- Galk1: (TS22, RNA in situ) PMID:14681479
- Galk2: (TS22, RNA in situ) PMID:14681479
- Galnt1: (TS22, RNA in situ) PMID:14681479
- Galnt10: (TS22, RNA in situ) PMID:14681479
- Galnt14: (TS22, RNA in situ) PMID:14681479
- Galnt16: (TS22, RNA in situ) PMID:14681479
- Galnt17: (TS22, RNA in situ) PMID:14681479
- Galnt18: (TS22, RNA in situ) PMID:14681479
- Galnt9: (TS22, RNA in situ) PMID:14681479
- Gapdh (glyceraldehyde-3-phosphate dehydrogenase): (TS22, RNA in situ) PMID:14681479
- Gars1: (TS22, RNA in situ) PMID:14681479
- Gart: (TS22, RNA in situ) PMID:14681479
- Gas1: (TS22, RNA in situ) PMID:14681479
- Gas5: (TS22, RNA in situ) PMID:14681479
- Gata1: (TS22, RNA in situ) PMID:14681479
- Gata2: (TS22, RNA in situ) PMID:14681479
- Gata3: (TS22, RNA in situ) PMID:14681479
- Gba1: (TS22, RNA in situ) PMID:14681479
- Gba2: (TS23, RNA in situ) PMID:21267068
- Gbgt1: (TS22, RNA in situ) PMID:14681479
- Gbp2: (TS22, RNA in situ) PMID:14681479
- Gbx2: (TS22, RNA in situ) PMID:14681479
- Gcat: (TS22, RNA in situ) PMID:14681479
- Gch1: (TS22, RNA in situ) PMID:14681479
- Gcnt1: (TS22, RNA in situ) PMID:14681479
- Gcsh (glycine cleavage system protein H (aminomethyl carrier)): (TS22, RNA in situ) PMID:14681479
- Gdi2 (GDP dissociation inhibitor 2): (TS22, RNA in situ) PMID:14681479
- Gfap: (TS22, RNA in situ) PMID:14681479
- Gfra4: (TS28, RNA in situ) PMID:10958791
- Ggt7: (TS22, RNA in situ) PMID:14681479
- Ghitm: (TS22, RNA in situ) PMID:14681479
- Ghrh: (TS22, RNA in situ) PMID:14681479
- Gja1 (gap junction protein, alpha 1): (TS22, RNA in situ) PMID:14681479
- Glb1: (TS22, RNA in situ) PMID:14681479
- Gldc: (TS22, RNA in situ) PMID:14681479
- Gli1: (TS25, RNA in situ) PMID:11748155
- Gli2: (TS25, RNA in situ) PMID:11748155
- Gli3: (TS25, RNA in situ) PMID:11748155
- Gls: (TS22, RNA in situ) PMID:14681479
- Glud1: (TS22, RNA in situ) PMID:14681479
- Glul: (TS22, RNA in situ) PMID:14681479
- Gm20186: (TS22, RNA in situ) PMID:14681479
- Gmppb: (TS22, RNA in situ) PMID:14681479
- Gmpr2: (TS22, RNA in situ) PMID:14681479
- Gmps: (TS22, RNA in situ) PMID:14681479
- Gnai2: (TS22, RNA in situ) PMID:14681479
- Gnao1: (TS22, RNA in situ) PMID:14681479
- Gnpat: (TS22, RNA in situ) PMID:14681479
- Gnpnat1 (glucosamine-phosphate N-acetyltransferase 1): (TS22, RNA in situ) PMID:14681479
- Golga4 (golgin A4): (TS22, RNA in situ) PMID:14681479
- Got1: (TS22, RNA in situ) PMID:14681479
- Got2: (TS22, RNA in situ) PMID:14681479
- Gpam: (TS22, RNA in situ) PMID:14681479
- Gpd2: (TS22, RNA in situ) PMID:14681479
- Gpi1: (TS22, RNA in situ) PMID:14681479
- Gpld1: (TS22, RNA in situ) PMID:14681479
- Gpr101: (TS22, RNA in situ) PMID:14681479
- Gpr88: (TS22, RNA in situ) PMID:14681479
- Gprin1: (TS23, RNA in situ) PMID:18729205; (TS27, RNA in situ) PMID:18729205; 1 more
- Gpt: (TS22, RNA in situ) PMID:14681479
- Gpt2: (TS22, RNA in situ) PMID:14681479
- Gpx1: (TS22, RNA in situ) PMID:14681479
- Gpx3: (TS22, RNA in situ) PMID:14681479
- Gpx6: (TS22, RNA in situ) PMID:14681479
- Gpx8: (TS22, RNA in situ) PMID:14681479
- Grhpr: (TS22, RNA in situ) PMID:14681479
- Gria1: (TS22, RNA in situ) PMID:14681479; (TS22, RNA in situ) PMID:17953485
- Grik1: (TS22, RNA in situ) PMID:14681479
- Grin1: (TS22, RNA in situ) PMID:14681479; (TS22, RNA in situ) PMID:17953485
- Grm1: (TS22, RNA in situ) PMID:17953485; (TS22, RNA in situ) PMID:14681479
- Grm3: (TS22, RNA in situ) PMID:17953485; (TS22, RNA in situ) PMID:14681479
- Grp: (TS22, RNA in situ) PMID:14681479
- Gsk3b: (TS23, RNA in situ) PMID:21267068
- Gss: (TS22, RNA in situ) PMID:14681479
- Gsta1: (TS22, RNA in situ) PMID:14681479
- Gsta13: (TS22, RNA in situ) PMID:14681479
- Gsta2: (TS22, RNA in situ) PMID:14681479
- Gstm1: (TS22, RNA in situ) PMID:14681479
- Gstm2: (TS22, RNA in situ) PMID:14681479
- Gstm4: (TS22, RNA in situ) PMID:14681479
- Gstm5: (TS22, RNA in situ) PMID:14681479
- Gstp1: (TS22, RNA in situ) PMID:14681479
- Gstp2: (TS22, RNA in situ) PMID:14681479
- Gstt1: (TS22, RNA in situ) PMID:14681479
- Gstz1: (TS22, RNA in situ) PMID:14681479
- Gsx1: (TS22, RNA in situ) PMID:14681479
- Gtf2e1: (TS22, RNA in situ) PMID:14681479
- Gtf3c2: (TS22, RNA in situ) PMID:14681479
- Gucy1a1: (TS22, RNA in situ) PMID:14681479
- Gucy1b1: (TS22, RNA in situ) PMID:14681479
- Guk1: (TS22, RNA in situ) PMID:14681479
- Gusb: (TS22, RNA in situ) PMID:14681479
- Gyg1: (TS22, RNA in situ) PMID:14681479
- Gys1: (TS22, RNA in situ) PMID:14681479
- H2bc4: (TS22, RNA in situ) PMID:14681479
- Hadha: (TS22, RNA in situ) PMID:14681479
- Hagh: (TS22, RNA in situ) PMID:14681479
- Haghl: (TS22, RNA in situ) PMID:14681479
- Hand1: (TS22, RNA in situ) PMID:14681479
- Hap1: (TS22, RNA in situ) PMID:14681479
- Hars1: (TS22, RNA in situ) PMID:14681479
- Has2: (TS22, RNA in situ) PMID:14681479
- Hbp1: (TS23, RNA in situ) PMID:21267068
- Hecw1: (TS22, RNA in situ) PMID:14681479
- Hepacam: (TS22, RNA in situ) PMID:14681479; (TS22, RNA in situ) PMID:17953485
- Hes3: (TS22, RNA in situ) PMID:14681479; (TS22, RNA in situ) PMID:9152013
- Hes6: (TS22, RNA in situ) PMID:14681479
- Hexb: (TS22, RNA in situ) PMID:14681479
- Hgd: (TS22, RNA in situ) PMID:14681479
- Hip1r: (TS28, RNA in situ) PMID:24712472
- Hipk2: (TS22, RNA in situ) PMID:14681479
- Hk1 (hexokinase 1): (TS22, RNA in situ) PMID:14681479
- Hk2: (TS22, RNA in situ) PMID:14681479
- Hkdc1: (TS22, RNA in situ) PMID:14681479
- Hlf: (TS22, RNA in situ) PMID:14681479
- Hmgcll1: (TS22, RNA in situ) PMID:14681479
- Hmgcs1: (TS22, RNA in situ) PMID:14681479
- Hmgcs2: (TS22, RNA in situ) PMID:14681479
- Hmgn1 (high mobility group nucleosomal binding domain 1): (TS22, RNA in situ) PMID:14681479
- Hmx2: (TS22, RNA in situ) PMID:8541222
- Hnf4a: (TS22, RNA in situ) PMID:14681479
- Hnrnpdl: (TS22, RNA in situ) PMID:14681479
- Homer1 (homer scaffolding protein 1): (TS22, RNA in situ) PMID:14681479
- Hoxa2: (TS22, RNA in situ) PMID:14681479
- Hoxd11: (TS22, RNA in situ) PMID:14681479
- Hprt1: (TS22, RNA in situ) PMID:14681479
- Hs3st1: (TS22, RNA in situ) PMID:14681479
- Hs3st2: (TS22, RNA in situ) PMID:14681479
- Hs6st1: (TS22, RNA in situ) PMID:14681479
- Hs6st3: (TS22, RNA in situ) PMID:14681479
- Hsd11b1: (TS22, RNA in situ) PMID:14681479
- Hsd17b10: (TS22, RNA in situ) PMID:14681479
- Hsd17b4 (hydroxysteroid (17-beta) dehydrogenase 4): (TS22, RNA in situ) PMID:14681479
- Hsd3b1: (TS22, RNA in situ) PMID:14681479
- Hsd3b4: (TS22, RNA in situ) PMID:14681479
- Hsd3b6: (TS22, RNA in situ) PMID:14681479
- Hsd3b8: (TS22, RNA in situ) PMID:14681479
- Hsd3b9: (TS22, RNA in situ) PMID:14681479
- Hspb7: (TS22, RNA in situ) PMID:14681479
- Hspb8: (TS22, RNA in situ) PMID:14681479; (TS28, RNA in situ) PMID:22213583
- Iars1: (TS22, RNA in situ) PMID:14681479
- Iars2: (TS22, RNA in situ) PMID:14681479
- Icmt: (TS22, RNA in situ) PMID:14681479
- Id4: (TS24, RNA in situ) PMID:8989524
- Ide: (TS22, RNA in situ) PMID:14681479
- Idh1: (TS22, RNA in situ) PMID:14681479
- Idh2 (isocitrate dehydrogenase 2 (NADP+), mitochondrial): (TS22, RNA in situ) PMID:14681479
- Idh3a: (TS22, RNA in situ) PMID:14681479
- Idh3b: (TS22, RNA in situ) PMID:14681479
- Idh3g: (TS22, RNA in situ) PMID:14681479
- Ifit1: (TS22, RNA in situ) PMID:14681479
- Ifnar1: (TS22, RNA in situ) PMID:14681479
- Ifngr2: (TS22, RNA in situ) PMID:14681479
- Igf1: (TS22, RNA in situ) PMID:14681479
- Igf2 (insulin-like growth factor 2): (TS22, RNA in situ) PMID:14681479
- Igfbpl1: (TS22, RNA in situ) PMID:14681479; (TS22, RNA in situ) PMID:17953485
- Il10rb: (TS22, RNA in situ) PMID:14681479
- Impa1: (TS22, RNA in situ) PMID:14681479
- Inmt: (TS22, RNA in situ) PMID:14681479
- Inpp1: (TS22, RNA in situ) PMID:14681479
- Inpp4b: (TS22, RNA in situ) PMID:14681479
- Inpp5j: (TS22, RNA in situ) PMID:14681479
- Inppl1: (TS22, RNA in situ) PMID:14681479
- Invs: (TS23, RNA in situ) PMID:21267068
- Ip6k1: (TS22, RNA in situ) PMID:14681479
- Ip6k2: (TS22, RNA in situ) PMID:14681479
- Irx1: (TS22, RNA in situ) PMID:14681479
- Irx2: (TS22, RNA in situ) PMID:14681479
- Irx3: (TS22, RNA in situ) PMID:14681479
- Irx4: (TS22, RNA in situ) PMID:14681479
- Isl1: (TS22, RNA in situ) PMID:14681479
- Islr2: (TS22, RNA in situ) PMID:14681479
- Itga3: (TS22, RNA in situ) PMID:14681479
- Itga4: (TS22, RNA in situ) PMID:14681479
- Itpa (inosine triphosphatase (nucleoside triphosphate pyrophosphatase)): (TS22, RNA in situ) PMID:14681479
- Itpk1: (TS22, RNA in situ) PMID:14681479
- Itsn1: (TS22, RNA in situ) PMID:14681479
- Ivd: (TS22, RNA in situ) PMID:14681479
- Jam2: (TS22, RNA in situ) PMID:14681479
- Jarid2: (TS22, RNA in situ) PMID:14681479
- Jmjd7 (jumonji domain containing 7): (TS22, RNA in situ) PMID:14681479
- Jun: (TS22, RNA in situ) PMID:14681479
- Jund: (TS22, RNA in situ) PMID:14681479
- Kars1: (TS22, RNA in situ) PMID:14681479
- Kat2a (K(lysine) acetyltransferase 2A): (TS23, RNA in situ) PMID:21267068
- Kcnj15: (TS22, RNA in situ) PMID:14681479
- Kcnj6: (TS22, RNA in situ) PMID:17953485; (TS22, RNA in situ) PMID:14681479
- Kctd8: (TS23, RNA in situ) PMID:21267068
- Kdm1b: (TS22, RNA in situ) PMID:14681479
- Kif11: (TS22, RNA in situ) PMID:14681479
- Kif15: (TS22, RNA in situ) PMID:14681479
- Kif4 (kinesin family member 4): (TS22, RNA in situ) PMID:14681479
- Kif5a: (TS22, RNA in situ) PMID:14681479
- Kif5b: (TS22, RNA in situ) PMID:14681479
- Kifc1 (kinesin family member C1): (TS22, RNA in situ) PMID:14681479
- Kifc2: (TS22, RNA in situ) PMID:14681479
- Kifc5b: (TS22, RNA in situ) PMID:14681479
- Kirrel1: (TS22, RNA in situ) PMID:22205279
- Kit (Kit proto-oncogene receptor tyrosine kinase): (TS22, RNA in situ) PMID:14681479
- Kitl: (TS22, RNA in situ) PMID:14681479
- Klf13: (TS22, RNA in situ) PMID:14681479
- Klhdc8a: (TS23, RNA in situ) PMID:21267068
- Kmt2d: (TS22, RNA in situ) PMID:14681479
- Kmt2e: (TS22, RNA in situ) PMID:14681479
- Kmt5c: (TS22, RNA in situ) PMID:14681479
- Kpna2: (TS22, RNA in situ) PMID:14681479
- Kremen1: (TS23, RNA in situ) PMID:21267068; (TS22, RNA in situ) PMID:14681479
- Kyat1: (TS22, RNA in situ) PMID:14681479
- L1cam (L1 cell adhesion molecule): (TS22, RNA in situ) PMID:14681479
- L3mbtl1: (TS22, RNA in situ) PMID:14681479
- Lalba: (TS22, RNA in situ) PMID:14681479
- Lamc1: (TS22, RNA in situ) PMID:14681479
- Lancl1: (TS22, RNA in situ) PMID:14681479
- Lap3 (leucine aminopeptidase 3): (TS22, RNA in situ) PMID:14681479
- Lars1: (TS22, RNA in situ) PMID:14681479
- Ldb1: (TS23, RNA in situ) PMID:21267068
- Ldb3: (TS22, RNA in situ) PMID:14681479
- Ldha (lactate dehydrogenase A): (TS22, RNA in situ) PMID:14681479
- Ldhb: (TS22, RNA in situ) PMID:14681479
- Ldhc: (TS22, RNA in situ) PMID:14681479
- Lef1: (TS23, RNA in situ) PMID:21267068; (TS22, RNA in situ) PMID:14681479
- Lhx1: (TS22, RNA in situ) PMID:14681479; (TS22, RNA in situ) PMID:17953485
- Lhx2: (TS22, RNA in situ) PMID:17953485; (TS22, RNA in situ) PMID:14681479
- Lhx3: (TS22, RNA in situ) PMID:14681479
- Lhx4: (TS22, RNA in situ) PMID:14681479
- Lhx5: (TS22, RNA in situ) PMID:14681479; (TS22, RNA in situ) PMID:17953485
- Lhx9: (TS22, RNA in situ) PMID:14681479; (TS22, RNA in situ) PMID:17953485
- Lig1: (TS22, RNA in situ) PMID:14681479
- Lipa: (TS22, RNA in situ) PMID:14681479
- Lipg (lipase G, endothelial type): (TS22, RNA in situ) PMID:14681479
- Lix1: (TS23, RNA in situ) PMID:12638132; (TS22, RNA in situ) PMID:12638132; 2 more
- Llgl1: (TS22, RNA in situ) PMID:14681479
- Lmo1: (TS22, RNA in situ) PMID:14681479
- Lmo2 (LIM domain only 2): (TS22, RNA in situ) PMID:14681479
- Lmx1a: (TS22, RNA in situ) PMID:14681479
- Lmx1b: (TS22, RNA in situ) PMID:14681479
- Lpcat3 (lysophosphatidylcholine acyltransferase 3): (TS22, RNA in situ) PMID:14681479
- Lpl: (TS22, RNA in situ) PMID:14681479
- Lrig1: (TS22, RNA in situ) PMID:14681479
- Lrp5: (TS22, RNA in situ) PMID:17953485; (TS22, RNA in situ) PMID:14681479; 1 more
- Lrrc3: (TS22, RNA in situ) PMID:14681479
- Lrrtm4: (TS23, RNA in situ) PMID:21267068
- Lsamp: (TS22, RNA in situ) PMID:14681479
- Lss: (TS22, RNA in situ) PMID:14681479
- Lynx1: (TS22, RNA in situ) PMID:14681479
- Lypd1 (Ly6/Plaur domain containing 1): (TS23, RNA in situ) PMID:21267068
- Lztr1: (TS22, RNA in situ) PMID:14681479
- Macroh2a1: (TS22, RNA in situ) PMID:14681479
- Mafb: (TS22, RNA in situ) PMID:14681479
- Mafg: (TS22, RNA in situ) PMID:14681479
- Mageh1: (TS22, RNA in situ) PMID:14681479
- Man1a: (TS22, RNA in situ) PMID:14681479
- Man1a2: (TS22, RNA in situ) PMID:14681479
- Man2b1: (TS22, RNA in situ) PMID:14681479
- Man2b2: (TS22, RNA in situ) PMID:14681479
- Mansc1: (TS22, RNA in situ) PMID:14681479
- Maoa: (TS22, RNA in situ) PMID:14681479
- Map2k1: (TS22, RNA in situ) PMID:14681479
- Map2k2: (TS22, RNA in situ) PMID:14681479
- Map2k3: (TS22, RNA in situ) PMID:14681479
- Map2k4: (TS22, RNA in situ) PMID:14681479
- Map2k6: (TS22, RNA in situ) PMID:14681479
- Map3k12: (TS22, RNA in situ) PMID:14681479
- Map3k14: (TS22, RNA in situ) PMID:14681479
- Map3k2: (TS22, RNA in situ) PMID:14681479
- Map3k5: (TS22, RNA in situ) PMID:14681479
- Map3k7cl: (TS22, RNA in situ) PMID:14681479
- Map4k3: (TS22, RNA in situ) PMID:14681479
- Mapk1: (TS22, RNA in situ) PMID:14681479
- Mapk10: (TS23, RNA in situ) PMID:21267068
- Mapk3: (TS22, RNA in situ) PMID:14681479
- Mapk6 (mitogen-activated protein kinase 6): (TS22, RNA in situ) PMID:14681479
- Mapk8: (TS23, RNA in situ) PMID:21267068
- Mapk8ip2: (TS22, RNA in situ) PMID:14681479
- Mapk9: (TS23, RNA in situ) PMID:21267068
- Mapkbp1: (TS22, RNA in situ) PMID:14681479
- Marcksl1: (TS22, RNA in situ) PMID:14681479
- Mars1: (TS22, RNA in situ) PMID:14681479
- Mau2: (TS22, RNA in situ) PMID:14681479
- Mboat1: (TS22, RNA in situ) PMID:14681479
- Mboat7: (TS22, RNA in situ) PMID:14681479
- Mccc1: (TS22, RNA in situ) PMID:14681479
- Mcm5: (TS22, RNA in situ) PMID:14681479
- Mcm7: (TS22, RNA in situ) PMID:14681479
- Mdh1: (TS22, RNA in situ) PMID:14681479
- Mdh2 (malate dehydrogenase 2, NAD (mitochondrial)): (TS22, RNA in situ) PMID:14681479
- Mdk: (TS22, RNA in situ) PMID:14681479
- Me1: (TS22, RNA in situ) PMID:14681479
- Me2: (TS22, RNA in situ) PMID:14681479
- Me3: (TS22, RNA in situ) PMID:14681479
- Mecom: (TS22, RNA in situ) PMID:14681479
- Mecp2: (TS22, RNA in situ) PMID:14681479
- Med1: (TS26, RNA in situ) PMID:12270043; (TS25, RNA in situ) PMID:12270043
- Med14: (TS22, RNA in situ) PMID:14681479
- Meis2: (TS22, RNA in situ) PMID:14681479; (TS22, RNA in situ) PMID:9337138
- Melk: (TS22, RNA in situ) PMID:14681479
- Memo1: (TS22, RNA in situ) PMID:14681479
- Met: (TS26, RNA in situ) PMID:23548689; (TS23, immunohistochemistry) PMID:23548689; 4 more
- Mfap3l (microfibrillar-associated protein 3-like): (TS23, RNA in situ) PMID:21267068
- Mfng: (TS22, RNA in situ) PMID:14681479
- Mgat3: (TS22, RNA in situ) PMID:14681479
- Mgat4b: (TS22, RNA in situ) PMID:14681479
- Mgat5: (TS22, RNA in situ) PMID:14681479
- Mgst1: (TS22, RNA in situ) PMID:14681479
- Mgst3: (TS22, RNA in situ) PMID:14681479
- Mid2: (TS22, RNA in situ) PMID:14681479
- Mif: (TS22, RNA in situ) PMID:14681479
- Mir9-2hg: (TS22, RNA in situ) PMID:14681479
- Mitf: (TS23, RNA in situ) PMID:21267068
- Mki67: (TS22, RNA in situ) PMID:14681479
- Mlycd: (TS22, RNA in situ) PMID:14681479
- Mmp15: (TS22, RNA in situ) PMID:14681479
- Mmp17: (TS23, RNA in situ) PMID:21267068
- Mpl: (TS28, immunohistochemistry) PMID:20667107; (TS27, immunohistochemistry) PMID:20667107; 1 more
- Ms4a3: (TS22, immunohistochemistry) PMID:15704002; (TS23, immunohistochemistry) PMID:15704002
- Msmo1: (TS22, RNA in situ) PMID:14681479
- Msto1: (TS22, RNA in situ) PMID:14681479
- mt-Atp6: (TS22, RNA in situ) PMID:14681479
- mt-Co3: (TS22, RNA in situ) PMID:14681479
- Mtcl3: (TS22, RNA in situ) PMID:14681479
- Mtf2: (TS22, RNA in situ) PMID:14681479
- Mthfd1: (TS22, RNA in situ) PMID:14681479
- Mthfd2: (TS22, RNA in situ) PMID:14681479
- Mthfs: (TS22, RNA in situ) PMID:14681479
- Mthfsl: (TS22, RNA in situ) PMID:14681479
- Mtmr1: (TS22, RNA in situ) PMID:14681479
- Mtmr6: (TS22, RNA in situ) PMID:14681479
- Mtmr7: (TS22, RNA in situ) PMID:14681479
- Mtpn (myotrophin): (TS22, RNA in situ) PMID:14681479
- Mupc: (TS22, RNA in situ) PMID:14681479
- Mvk: (TS22, RNA in situ) PMID:14681479
- Mxd1: (TS22, RNA in situ) PMID:14681479
- Myb: (TS22, RNA in situ) PMID:14681479
- Myf5: (TS28, knock-in reporter) PMID:10603349
- Mylip: (TS22, RNA in situ) PMID:14681479
- Myo16: (TS23, RNA in situ) PMID:21267068
- Myt1l: (TS21, RNA in situ) PMID:24214099
- Naa20 (N(alpha)-acetyltransferase 20, NatB catalytic subunit): (TS26, immunohistochemistry) PMID:22101279
- Naa25: (TS26, immunohistochemistry) PMID:22101279
- Nampt: (TS22, RNA in situ) PMID:14681479
- Nars1: (TS22, RNA in situ) PMID:14681479
- Nbn: (TS22, RNA in situ) PMID:10915761
- Ncam2: (TS22, RNA in situ) PMID:14681479
- Ncf1: (TS22, RNA in situ) PMID:14681479
- Ncoa6: (TS22, RNA in situ) PMID:14681479
- Ndel1: (TS22, RNA in situ) PMID:14681479
- Ndn: (TS21, RNA in situ) PMID:14643685; (TS22, RNA in situ) PMID:14681479; 1 more
- Ndrg2: (TS22, RNA in situ) PMID:14681479
- Ndufa1: (TS22, RNA in situ) PMID:14681479
- Ndufa12: (TS22, RNA in situ) PMID:14681479
- Ndufa13: (TS22, RNA in situ) PMID:14681479
- Ndufa2: (TS22, RNA in situ) PMID:14681479
- Ndufa6 (NADH:ubiquinone oxidoreductase subunit A6): (TS22, RNA in situ) PMID:14681479
- Ndufb10: (TS22, RNA in situ) PMID:14681479
- Ndufb3: (TS22, RNA in situ) PMID:14681479
- Ndufs1: (TS22, RNA in situ) PMID:14681479
- Ndufs2: (TS22, RNA in situ) PMID:14681479
- Ndufs4 (NADH:ubiquinone oxidoreductase core subunit S4): (TS22, RNA in situ) PMID:14681479
- Ndufv3: (TS22, RNA in situ) PMID:14681479
- Negr1: (TS22, RNA in situ) PMID:14681479
- Nek6: (TS22, RNA in situ) PMID:14681479
- Nek7: (TS22, RNA in situ) PMID:14681479
- Neo1: (TS22, RNA in situ) PMID:14681479
- Neurod1: (TS22, RNA in situ) PMID:14681479; (TS22, RNA in situ) PMID:17953485
- Neurod4: (TS22, RNA in situ) PMID:17953485; (TS22, RNA in situ) PMID:14681479
- Neurod6: (TS22, RNA in situ) PMID:17953485; (TS22, RNA in situ) PMID:14681479
- Neurog1: (TS22, RNA in situ) PMID:17953485
- Neurog2 (neurogenin 2): (TS22, RNA in situ) PMID:14681479; (TS22, RNA in situ) PMID:17953485
- Neurog3: (TS22, RNA in situ) PMID:14681479
- Nf2: (TS22, RNA in situ) PMID:14681479
- Nfatc2: (TS23, RNA in situ) PMID:21267068
- Nfatc4: (TS23, RNA in situ) PMID:21267068
- Nfe2l2: (TS22, RNA in situ) PMID:14681479
- Nfia: (TS22, RNA in situ) PMID:14681479
- Nfib: (TS22, RNA in situ) PMID:14681479
- Nfix: (TS22, RNA in situ) PMID:14681479
- Nfrkb: (TS22, RNA in situ) PMID:14681479
- Ngfr: (TS22, RNA in situ) PMID:14681479
- Nherf1: (TS23, RNA in situ) PMID:21267068
- Nipbl: (TS22, RNA in situ) PMID:14681479
- Nkain4: (TS22, RNA in situ) PMID:14681479
- Nkd1: (TS23, RNA in situ) PMID:21267068
- Nkx2-1: (TS22, RNA in situ) PMID:14681479
- Nkx2-2: (TS22, RNA in situ) PMID:37298722
- Nkx2-4: (TS22, RNA in situ) PMID:14681479
- Nkx3-2: (TS22, RNA in situ) PMID:14681479
- Nmb: (TS28, RNA in situ) PMID:33055197
- Nme1: (TS22, RNA in situ) PMID:17033939; (TS22, RNA in situ) PMID:14681479
- Nme6: (TS22, RNA in situ) PMID:14681479
- Nmnat2 (nicotinamide nucleotide adenylyltransferase 2): (TS22, RNA in situ) PMID:14681479
- Nnt: (TS22, RNA in situ) PMID:14681479
- Nos1: (TS22, RNA in situ) PMID:14681479; (TS23, immunohistochemistry) PMID:22262671
- Nos3: (TS22, RNA in situ) PMID:14681479
- Notch3: (TS22, RNA in situ) PMID:14681479
- Npas1: (TS23, RNA in situ) PMID:21267068
- Npepps (aminopeptidase puromycin sensitive): (TS22, RNA in situ) PMID:14681479
- Npl (N-acetylneuraminate pyruvate lyase): (TS22, RNA in situ) PMID:14681479
- Npnt: (TS24, RNA in situ) PMID:11546798
- Nppc: (TS22, RNA in situ) PMID:15196958
- Npr2: (TS22, RNA in situ) PMID:14681479
- Nr1d2: (TS22, RNA in situ) PMID:14681479
- Nr2f1: (TS22, RNA in situ) PMID:8183930
- Nr2f2: (TS24, RNA in situ) PMID:8183930; (TS22, RNA in situ) PMID:8183930; 1 more
- Nr2f6: (TS22, RNA in situ) PMID:14681479
- Nr4a2: (TS22, RNA in situ) PMID:14681479
- Nrcam: (TS22, RNA in situ) PMID:14681479
- Nrip1: (TS22, RNA in situ) PMID:14681479
- Nrtn: (TS22, RNA in situ) PMID:14681479
- Nrxn3: (TS21, RNA in situ) PMID:7722633
- Nsdhl: (TS22, RNA in situ) PMID:14681479
- Nsf: (TS22, RNA in situ) PMID:14681479
- Nt5c2: (TS22, RNA in situ) PMID:14681479
- Nt5c3: (TS22, RNA in situ) PMID:14681479
- Nt5m: (TS22, RNA in situ) PMID:14681479
- Ntan1: (TS22, RNA in situ) PMID:14681479
- Ntm: (TS22, RNA in situ) PMID:14681479
- Ntrk3: (TS22, RNA in situ) PMID:14681479
- Nudc: (TS22, RNA in situ) PMID:14681479
- Nudt2: (TS22, RNA in situ) PMID:14681479
- Nudt21: (TS22, RNA in situ) PMID:14681479
- Nuf2: (TS22, RNA in situ) PMID:14681479
- Nyap1: (TS23, RNA in situ) PMID:21267068
- Oat: (TS22, RNA in situ) PMID:14681479
- Ocln: (TS22, RNA in situ) PMID:14681479
- Odc1: (TS22, RNA in situ) PMID:14681479
- Ogdh: (TS28, RNA in situ) PMID:16901643; (TS22, RNA in situ) PMID:14681479
- Ogt: (TS22, RNA in situ) PMID:14681479
- Onecut3: (TS22, RNA in situ) PMID:14681479
- Oprk1: (TS21, RNA in situ) PMID:9502813; (TS23, RNA in situ) PMID:9502813; 2 more
- Oprm1: (TS23, RNA in situ) PMID:9502813; (TS21, RNA in situ) PMID:9502813; 1 more
- Os9 (amplified in osteosarcoma): (TS22, RNA in situ) PMID:14681479
- Otp: (TS22, RNA in situ) PMID:14681479
- Otx1 (orthodenticle homeobox 1): (TS22, RNA in situ) PMID:17953485; (TS22, RNA in situ) PMID:14681479
- Otx2: (TS22, RNA in situ) PMID:10354469; (TS22, RNA in situ) PMID:14681479; 1 more
- P3h4: (TS22, RNA in situ) PMID:14681479
- P4ha3: (TS22, RNA in situ) PMID:14681479
- P4hb: (TS22, RNA in situ) PMID:14681479
- Pafah1b1: (TS22, RNA in situ) PMID:14681479
- Pafah1b2: (TS22, RNA in situ) PMID:14681479
- Pafah1b3: (TS22, RNA in situ) PMID:14681479
- Pak1 (p21 (RAC1) activated kinase 1): (TS22, RNA in situ) PMID:14681479
- Pak4: (TS22, RNA in situ) PMID:14681479
- Pank1 (pantothenate kinase 1): (TS22, RNA in situ) PMID:14681479
- Pank4: (TS22, RNA in situ) PMID:14681479
- Papola: (TS22, RNA in situ) PMID:14681479
- Papss1: (TS22, RNA in situ) PMID:14681479
- Parva (parvin, alpha): (TS22, RNA in situ) PMID:14681479
- Parvb: (TS22, RNA in situ) PMID:14681479
- Patz1: (TS22, RNA in situ) PMID:14681479
- Pax6: (TS22, RNA in situ) PMID:14681479; (TS22, RNA in situ) PMID:17953485
- Pax7: (TS22, RNA in situ) PMID:14681479; (TS22, RNA in situ) PMID:17953485
- Paxbp1: (TS22, RNA in situ) PMID:14681479
- Pbk (PDZ binding kinase): (TS22, RNA in situ) PMID:14681479
- Pcbp3: (TS22, RNA in situ) PMID:14681479
- Pcca: (TS22, RNA in situ) PMID:14681479
- Pcdh17: (TS22, RNA in situ) PMID:14681479
- Pcdh9 (protocadherin 9): (TS22, RNA in situ) PMID:14681479
- Pcdha: (TS22, RNA in situ) PMID:14681479
- Pcdhg: (TS22, RNA in situ) PMID:14681479
- Pck2: (TS22, RNA in situ) PMID:14681479
- Pcp4: (TS22, RNA in situ) PMID:14681479
- Pcsk1: (TS22, RNA in situ) PMID:14681479
- Pcsk1n: (TS22, RNA in situ) PMID:14681479
- Pcx: (TS22, RNA in situ) PMID:14681479
- Pcyox1: (TS22, RNA in situ) PMID:14681479
- Pcyt1b: (TS22, RNA in situ) PMID:14681479
- Pcyt2: (TS22, RNA in situ) PMID:14681479
- Pde10a: (TS23, RNA in situ) PMID:21267068
- Pde11a: (TS22, RNA in situ) PMID:14681479
- Pde1a: (TS22, RNA in situ) PMID:14681479
- Pde1b: (TS22, RNA in situ) PMID:17953485; (TS22, RNA in situ) PMID:14681479
- Pde1c: (TS22, RNA in situ) PMID:17953485; (TS22, RNA in situ) PMID:14681479
- Pde2a: (TS22, RNA in situ) PMID:14681479
- Pde4a: (TS22, RNA in situ) PMID:14681479
- Pde4b: (TS22, RNA in situ) PMID:14681479
- Pde4d: (TS22, RNA in situ) PMID:14681479
- Pde4dip: (TS22, RNA in situ) PMID:14681479
- Pde5a: (TS22, RNA in situ) PMID:14681479
- Pde6d: (TS22, RNA in situ) PMID:14681479
- Pde7a: (TS22, RNA in situ) PMID:14681479
- Pde8b: (TS22, RNA in situ) PMID:14681479
- Pde9a: (TS22, RNA in situ) PMID:14681479
- Pdgfra: (TS22, RNA in situ) PMID:14681479
- Pdha1 (pyruvate dehydrogenase E1 alpha 1): (TS22, RNA in situ) PMID:14681479
- Pdha2: (TS22, RNA in situ) PMID:14681479
- Pdhb (pyruvate dehydrogenase (lipoamide) beta): (TS22, RNA in situ) PMID:14681479

Structure: midbrain tegmentum
Identifier: EMAPA:18215
Parent terms: part of midbrain
Child terms with annotated genes: dorsal raphe nucleus (41); dorsal tegmental nucleus (8); edinger-westphal nucleus (7); interpeduncular nucleus (42); nucleus of darkschewitsch (3); oculomotor nucleus (21); parabigeminal nucleus (3); red nucleus (46); reticular tegmental nucleus (10); trochlear nucleus (9)
